Organism: Homo sapiens
Source: miEAA, miRTarBase mature

microRNAs (37):
- hsa-miR-106b-5p
- hsa-miR-7158-3p
- hsa-miR-302b-3p
- hsa-miR-93-5p
- hsa-miR-520e-3p
- hsa-miR-5589-5p
- hsa-miR-92b-3p
- hsa-miR-520b-3p
- hsa-miR-302c-3p
- hsa-miR-5089-5p
- hsa-miR-20a-5p
- hsa-miR-373-3p
- hsa-miR-6829-3p
- hsa-miR-520d-3p
- hsa-miR-17-5p
- hsa-miR-519d-3p
- hsa-miR-7153-3p
- hsa-miR-302d-3p
- hsa-miR-5009-3p
- hsa-miR-526b-3p
- hsa-miR-3186-5p
- hsa-miR-20b-5p
- hsa-miR-512-3p
- hsa-miR-6506-5p
- hsa-miR-6872-3p
- hsa-miR-619-5p
- hsa-miR-6791-3p
- hsa-miR-372-3p
- hsa-miR-92a-3p
- hsa-miR-4731-5p
- hsa-miR-32-5p
- hsa-miR-302e
- hsa-miR-106a-5p
- hsa-miR-520a-3p
- hsa-miR-1295b-3p
- hsa-miR-302a-3p
- hsa-miR-520c-3p

microRNA set: MFN1
